dehydrated hereditary stomatocytosis 2
Xenopus tropicalis, Alliance of Genome Resources disease annotations

A dehydrated hereditary stomatocytosis that has material basis in heterozygous mutation in the KCNN4 gene on chromosome 19q13.31.

Identifier: DOID:0111577
Synonyms: DHS2; KCNN4-RELATED CONDITION
Parent terms: is a autosomal dominant disease; is a dehydrated hereditary stomatocytosis
Evidence codes: IEA electronic annotation

Associated genes (1):
- kcnn4 (potassium channel, calcium activated intermediate/small conductance subfamily N alpha, member 4): implicated via orthology, IEA based on KCNN4 (Hsa)
